Organism: Homo sapiens
Source: PTMsigDB
Category: kinase substrate sites from in vitro kinase-to-phosphosite screens

Substrates and sites (106):
- AKAP12 (A-kinase anchoring protein 12): S439
- ALPP (alkaline phosphatase, placental): T117
- ALYREF (Aly/REF export factor): S8
- AMPD2 (adenosine monophosphate deaminase 2): S53
- ARFGAP1 (ARF GTPase activating protein 1): S174
- ARPIN (actin related protein 2/3 complex inhibitor): S171
- ASS1 (argininosuccinate synthase 1): S131; S134
- ATXN2L (ataxin 2 like): S272
- BAG2 (BAG cochaperone 2): S31
- BCLAF1 (BCL2 associated transcription factor 1): S425; S203
- BTF3 (basic transcription factor 3): S201
- C12orf43 (chromosome 12 open reading frame 43): S175
- C1QBP (complement C1q binding protein): S213
- CALD1 (caldesmon 1): S123
- CALU (calumenin): S125
- CAPRIN1 (cell cycle associated protein 1): S115; S120; S307
- CAST (calpastatin): S380; S462
- CCDC124 (coiled-coil domain containing 124): S155
- CCNH (cyclin H): S322
- CD2AP (CD2 associated protein): S463
- CD99 (CD99 molecule (Xg blood group)): S168
- CDV3 (CDV3 homolog): S8
- CEP170 (centrosomal protein 170): S551
- CIAPIN1 (cytokine induced apoptosis inhibitor 1): S294
- CLTA (clathrin light chain A): S123
- CNPY2 (canopy FGF signaling regulator 2): S178
- COX4I1 (cytochrome c oxidase subunit 4I1): S72
- CSE1L (chromosome segregation 1 like): S366
- CTTN (cortactin): S432
- DHX16 (DEAH-box helicase 16): S103
- DSTYK (dual serine/threonine and tyrosine protein kinase): S404; S575
- EIF3G (eukaryotic translation initiation factor 3 subunit G): S189
- EIF3J (eukaryotic translation initiation factor 3 subunit J): S20
- EIF5A (eukaryotic translation initiation factor 5A): S23; T17
- EIF5B (eukaryotic translation initiation factor 5B): S66
- H2BC13 (H2B clustered histone 13): S39
- HDAC2 (histone deacetylase 2): S394
- HDGF (heparin binding growth factor): S239
- HDGFL2 (HDGF like 2): S640
- HNRNPM (heterogeneous nuclear ribonucleoprotein M): S594; S598
- HSP90AB1 (heat shock protein 90 alpha family class B member 1): T637
- HSP90B1 (heat shock protein 90 beta family member 1): S439
- HSPA8 (heat shock protein family A (Hsp70) member 8): S362
- HSPA9 (heat shock protein family A (Hsp70) member 9): S200
- HSPD1 (heat shock protein family D (Hsp60) member 1): S67
- HYPK (huntingtin interacting protein K): S65
- INF2 (inverted formin 2): S1194; S1201
- JPT1 (Jupiter microtubule associated homolog 1): S33; S34
- JPT2 (Jupiter microtubule associated homolog 2): S75
- KIF5B (kinesin family member 5B): S950
- KPNA2 (karyopherin subunit alpha 2): S88
- KRT18 (keratin 18): S323; T404
- LASP1 (LIM and SH3 protein 1): T63; T68
- LSM14B (LSM family member 14B): S349
- MAPK1IP1L (mitogen-activated protein kinase 1 interacting protein 1 like): S6
- MYH9 (myosin heavy chain 9): T1313; T1151
- NAP1L4 (nucleosome assembly protein 1 like 4): S12
- NELFE (negative elongation factor complex member E): S140
- NHSL3 (NHS like 3): S93
- NPM1 (nucleophosmin 1): S4
- NR3C1 (nuclear receptor subfamily 3 group C member 1): S99
- NSFL1C (NSFL1 cofactor): T73
- NUCKS1 (nuclear casein kinase and cyclin dependent kinase substrate 1): S19
- NUCLEOLIN (nucleolin multifunctional protein): S532
- NUDCD2 (NudC domain containing 2): S137; S142
- NUFIP2 (nuclear FMR1 interacting protein 2): S655
- NUMA1 (nuclear mitotic apparatus protein 1): S1149
- PCNA (proliferating cell nuclear antigen): S152
- PDCD4 (programmed cell death 4): S49
- PDCD5 (programmed cell death 5): S51
- PKN2 (protein kinase N2): S542
- PLEKHA5 (pleckstrin homology domain containing A5): S819
- PLIN3 (perilipin 3): S93; T204
- PPM1G (protein phosphatase, Mg2+/Mn2+ dependent 1G): S363
- PPP2R5D (protein phosphatase 2 regulatory subunit B'delta): S566
- PRDX6 (peroxiredoxin 6): S186
- PRRC2A (proline rich coiled-coil 2A): S146
- PRRC2C (proline rich coiled-coil 2C): S893
- RBM39 (RNA binding motif protein 39): S319
- RCN1 (reticulocalbin 1): S80
- RPL19 (ribosomal protein L19): S13
- RPL26 (ribosomal protein L26): S9
- RPS27L (ribosomal protein S27 like): S11
- RPS28 (ribosomal protein S28): S61; S41
- RRM1 (ribonucleotide reductase catalytic subunit M1): S780
- RSL24D1 (ribosomal L24 domain containing 1): S68
- SAFB2 (scaffold attachment factor B2): S207
- SCAMP2 (secretory carrier membrane protein 2): T109
- SERBP1 (SERPINE1 mRNA binding protein 1): T240
- SLC7A6OS (solute carrier family 7 member 6 opposite strand): S168
- SNRPA1 (small nuclear ribonucleoprotein polypeptide A'): S226; S212
- SPAG7 (sperm associated antigen 7): S63
- SPAG9 (sperm associated antigen 9): S109
- SRRM2 (serine/arginine repetitive matrix 2): T866
- SVIP (small VCP interacting protein): S46
- TBC1D4 (TBC1 domain family member 4): S304
- TIMM13 (translocase of inner mitochondrial membrane 13): S12
- TMSB10 (thymosin beta 10): S12
- TPD52L2 (TPD52 like 2): S21
- TPI1 (triosephosphate isomerase 1): S97; S106
- UBTF (upstream binding transcription factor): S327
- UCHL3 (ubiquitin C-terminal hydrolase L3): S126
- UPF1 (UPF1 RNA helicase and ATPase): S1099
- VIM (vimentin): S459
- YAP1 (Yes1 associated transcriptional regulator): S365
- YBX1 (Y-box binding protein 1): S167

Kinase: RIPK5 (dual serine/threonine and tyrosine protein kinase)
